Set: KLHDC5
Species: Homo sapiens
Database: Enrichr library BioPlex 2017
Set type: proteins that physically interact with the named protein or belong to its complex
Resource: http://bioplex.hms.harvard.edu/

Genes (19):
ANXA2, CSNK1E, CUL3, CYB5D2, DAO, GAS2L1, GLMN, KHDRBS2, KLHDC2, MRM3, OSTF1, PAK4, PCMT1, RNF126, RNF135, SYNC, TEKT2, TULP3, UBE2M
